Organism: Macaca mulatta
Source: Gene Ontology annotations
Aspect: biological process
Evidence codes: IBA biological aspect of ancestor; IEA electronic annotation; ISS sequence or structural similarity

Genes annotated directly (4):
- TNF (tumor necrosis factor): involved in, IEA; ISS
- MLKL (mixed lineage kinase domain like pseudokinase): involved in, IBA; IEA
- FAS (Fas cell surface death receptor): involved in, IBA
- RIPK1 (receptor interacting serine/threonine kinase 1): involved in, IBA; IEA; ISS

Genes annotated directly: involved in, IEA (4):
FADD, FASLG, TLR3, ZBP1

GO term: necroptotic signaling pathway
The series of molecular signals which triggers the necroptotic death of a cell. The pathway starts with reception of a signal, is characterized by activation of receptor-interacting serine/threonine-protein kinase 1 and/or 3 (RIPK1/3, also called RIP1/3), and ends when the execution phase of necroptosis is triggered.
Identifier: GO:0097527
Synonyms: necroptosis signaling pathway; necroptotic signal transduction
Parent terms: is a signal transduction; part of necroptotic process
